MP_ABNORMAL_SOMATIC_NERVOUS_SYSTEM_MORPHOLOGY
Mus musculus, MSigDB 2026.2.Mm, Mammalian Phenotype Ontology

any structural anomaly of the part of the peripheral nervous system that is responsible for conveying voluntary motor and external sensory information, including all nerves controlling the skeletal muscular system and external sensory receptors (including balance, smell, sight, taste, touch and hearing sensory inputs)

Exact source: MP:0002752

Members (1045):
2210408I21Rik, 4933434E20Rik, Abca4, Abcb5, Abcd2, Acan, Actb, Actg1, Actn4, Adamts3, Adcy3, Adgrg6, Adgrv1, Adrb2, Afg3l2, Agpat3, Agrn, Agtpbp1, Ahi1, Ahsa1, Aif1, Aifm1, Aipl1, Aire, Alcam,
Aldh1a2, Alg10, Alms1, Alpl, Als2, Amigo1, Amigo2, Angptl4, Ank2, Ankrd6, Ap1g1, Ap3d1, Apoe, Ar, Arb2a, Arhgap35, Arl2bp, Arl3, Arl6, Arsa, Arsg, Artn, Arvcf, Ascl1, Asic3,
Asrgl1, Atf2, Atf5, Atf6, Atg16l1, Atg9b, Atoh1, Atoh7, Atp11a, Atp1b2, Atp2b1, Atp2b2, Atp6v1b1, Atp8a2, Atp8b1, Atxn7, Auts2, Avil, B2m, B3gnt2, B9d2, Bace1, Bach2, Baiap2l2, Barhl1,
Barhl2, Basp1, Bax, Bbs1, Bbs10, Bbs12, Bbs2, Bbs4, Bbs7, Bcar3, Bcl2, Bcl2l11, Bdnf, Bfsp1, Bhlhe22, Bhlhe23, Bmp4, Bmpr1b, Bnip3, Borcs5, Brd2, Bsg, Bsn, C1qtnf5, C3,
C3ar1, Cabp4, Cachd1, Cacna1d, Cacna1f, Cacna1s, Cacna2d2, Cacnb3, Cacnb4, Cacng2, Calca, Camk2a, Camsap3, Cant1, Capza2, Carns1, Casp2, Casp3, Casr, Cbx6, Cc2d2a, Ccdc14, Ccdc25, Ccdc34, Ccdc66,
Cckar, Ccl2, Ccr2, Cct2, Cd36, Cd46, Cd86, Cdc14a, Cdh23, Cdk5, Cdk6, Cdkn1b, Cdkn2a, Cdkn2d, Celsr1, Cep250, Cep290, Cep78, Cerkl, Cers2, Cetn2, Cfap276, Cfap418, Cfap53, Cfh,
Chat, Chchd10, Chd7, Chl1, Chm, Chn1, Chrd, Chrna1, Chrna10, Chrna9, Chrnb1, Chrne, Chrng, Chtop, Cib2, Cib3, Cidec, Cir1, Cisd2, Cited2, Clca1, Clcc1, Clcn2, Clcn3, Clcn7,
Cldn11, Cldn14, Cldn9, Clic5, Clip3, Cln3, Cln8, Clp1, Clrn1, Cluh, Cmah, Cmip, Cnga1, Cnga2, Cnga3, Cngb1, Cngb3, Cnot6l, Cntn2, Cntn4, Cobl, Cog6, Col11a1, Col13a1, Col18a1,
Col1a2, Col2a1, Col4a1, Col4a2, Colgalt2, Colq, Cox14, Cox6a1, Cpeb2, Cpeb4, Crb1, Crbn, Crim1, Crkl, Crmp1, Crocc, Crx, Csk, Cst3, Ctnna1, Ctsd, Cux2, Cx3cr1, Cyp11a1, Cyp26a1,
Cyp4v3, Cys1, D930028M14Rik, Dab1, Dag1, Dbn1, Dbnl, Dcc, Dchs1, Dctn1, Dhtkd1, Dhx35, Disp1, Dll1, Dll3, Dlx1, Dlx2, Dlx5, Dmd, Dnajc5, Dnase1l2, Dnm1l, Dnm2, Dock3, Dok7,
Dpp3, Dram2, Drgx, Dsc3, Dscam, Dscaml1, Dst, Dtna, Dvl3, Dync1h1, Dynlrb1, E2f1, Ebf2, Ebf3, Ecel1, Ednra, Ednrb, Eef1a2, Efna2, Efna5, Efnb1, Efnb2, Egflam, Egfr, Egln3,
Egr1, Egr2, Egr3, Ehbp1l1, Eif3f, Elmod1, Elmod3, Elovl4, Elp1, Eml1, Emx2, En1, Enkd1, Entpd3, Epg5, Epha5, Ephb1, Ephb2, Epor, Eps8, Eps8l2, Erbb2, Erbb3, Erbb4, Erc2,
Ercc1, Ercc6, Ercc8, Espn, Espnl, Esr2, Etfb, Etv1, Etv4, Etv5, Eya1, Fa2h, Fam151b, Fam161a, Fasl, Fat3, Fat4, Fbln1, Fbn2, Fbxo2, Fbxo45, Fezf1, Fezf2, Ffar3, Fgf10,
Fgf13, Fgf20, Fgf3, Fgfbp1, Fgfr1, Fgfr2, Fgfr3, Fhip2a, Fig4, Fkbp8, Fkrp, Flvcr2, Fmr1, Folh1, Folr1, Fos, Foxc1, Foxd2, Foxf2, Foxi3, Foxn4, Frzb, Fscn2, Fst, Fus,
Fut8, Fyn, Fzd4, Gabbr1, Gabra5, Gabrb2, Gabrb3, Gal, Galc, Galr2, Gan, Gap43, Gars1, Gas1, Gas2, Gas2l2, Gas7, Gata3, Gbx1, Gbx2, Gdap1, Gdf11, Gdf15, Gdf6, Gdnf,
Gfi1, Gfra1, Gfra2, Gfra3, Ginm1, Gja10, Gjb6, Gli3, Glrb, Gm5544, Gnat1, Gnat2, Gnb3, Gng8, Gngt1, Gnpat, Gnptab, Gphn, Gpr143, Gpr75, Gpsm2, Gpx1, Gpx7, Grb2, Grid1,
Grin1, Grk1, Grn, Grxcr1, Grxcr2, Gsdme, Gsx2, Gt(ROSA)26Sor, Gtf2ird1, Guca1a, Gucy1a1, Gucy2d, Gucy2e, Gulo, H13, H2bc21, Hcar1, Hcls1, Hes1, Hes5, Hesx1, Heyl, Hgf, Hgs, Hipk2,
Hmcn1, Hmgxb3, Hmx3, Hoxa1, Hoxa10, Hoxa2, Hoxa3, Hoxb1, Hoxb13, Hoxb2, Hoxb3, Hoxb5, Hoxb6, Hoxb8, Hoxd1, Hoxd10, Hoxd3, Hpn, Hr, Hrk, Hs2st1, Hsp90aa1, Hspb8, Hspg2, Ids,
Idua, Ift27, Ift56, Igf1, Igf1r, Igfbp3, Ighmbp2, Ildr1, Impg1, Impg2, Inhbb, Insc, Ints15, Ipo8, Iqcb1, Irs2, Irx5, Irx6, Islr2, Ism1, Itga8, Jag1, Jag2, Kalrn, Kcnb1,
Kcne1, Kcnj10, Kcnma1, Kcnq1, Kcnq4, Kcnv2, Kdr, Kif14, Kif21a, Kif5c, Kifbp, Kirrel3, Kit, Klc2, Klf7, Klhl18, Kmt2a, Krit1, Ky, L1cam, Lama2, Lama4, Lamb2, Lamc3, Large1,
Lbx1, Lca5, Ldhb, Ldlr, Lemd2, Lfng, Lgals1, Lgi4, Lgr4, Lhfpl5, Lifr, Lmna, Lmnb1, Lmo4, Lmo7, Lmx1a, Lmx1b, Loxhd1, Lpar1, Lpcat1, Lpin1, Lpp, Lrat, Lrp4, Lrp5,
Lrp6, Lrrn1, Lrsam1, Lypd6, Lztfl1, Mab21l1, Madd, Mal, Man2b1, Map1b, Map3k1, Map3k12, Mapk10, Mapk8, Mapk8ip3, Mapkapk2, Mapt, Marveld2, Matr3, Mcoln1, Mcoln3, Mctp1, Mdga2, Mdm1, Mecom,
Med1, Med23, Mef2d, Megf10, Megf11, Megf8, Meis2, Mertk, Mesp2, Met, Mettl23, Mettl5, Mfrp, Mfsd2a, Mfsd8, Mif, Mir124a-1, Mir124a-1hg, Mir96, Mirc35hg, Mitf, Mkks, Mks1, Mmp14, Mmp3,
Mnx1, Morc2a, Mpp4, Mpv17, Mpz, Mpzl2, Msgn1, Msi1, Msrb3, mt-Nd6, Mterf4, Mtmr2, Mtnr1a, Musk, Mybphl, Mycbp2, Mycn, Myh10, Myo15a, Myo3a, Myo3b, Myo6, Myo7a, Naglu, Nav2,
Nbas, Ncam1, Ndn, Ndp, Ndrg1, Ndufs4, Nedd4, Nefh, Nefl, Nefm, Nemf, Neo1, Nes, Neurod1, Neurog1, Neurog2, Nfasc, Nfkb1, Ngf, Ngfr, Nkx2-9, Nkx6-2, Nmnat1, Nmnat2, Nog,
Nos1ap, Notch1, Noto, Npc1, Nphp1, Nphp4, Nppc, Npr2, Nptn, Npy1r, Npy2r, Nr1h2, Nr2e1, Nr2e3, Nr2f1, Nr6a1, Nrarp, Nrdc, Nrg1, Nrl, Nrp1, Nrp2, Nrtn, Nsun2, Ntf3,
Ntf5, Ntn1, Ntn3, Ntrk1, Ntrk2, Ntrk3, Nub1, Numb, Nxn, Nxnl1, Nxnl2, Oat, Ocm, Olfm2, Olig1, Olig2, Opa1, Opa3, Opn1sw, Opn4, Optn, Or10a2, Or10a4, Or10a5, Or2b4,
Osbpl2, Osm, Otof, Otog, Otop1, Otulin, Otx2, P2rx2, Pank2, Panx1, Panx2, Pard3, Pax2, Pax3, Pax6, Pax8, Pcare, Pcdh15, Pcdha9, Pcif1, Pdcd1, Pde6a, Pde6b, Pde6c, Pde6d,
Pde6g, Pdgfrb, Pdpk1, Pdzd7, Pepd, Pex1, Pex10, Pfdn5, Phex, Phldb2, Phox2a, Phox2b, Pikfyve, Pitx2, Pjvk, Pknox2, Pla2g6, Plaa, Plekhm1, Plp1, Pls1, Plscr5, Plxna2, Plxna3, Plxna4,
Plxnb2, Pmp22, Pnpla2, Polb, Polg, Pomgnt1, Pou1f1, Pou3f1, Pou3f4, Pou4f1, Pou4f2, Pou4f3, Ppargc1a, Ppfia2, Ppip5k2, Ppt1, Prcd, Prdm12, Prdm13, Prdm5, Prepl, Prickle1, Prickle3, Prkab1, Prkcq,
Prmt7, Prom1, Prox1, Prph, Prph2, Prps1, Prrc2b, Prss56, Psap, Psen1, Psph, Ptch1, Ptf1a, Ptk7, Ptpn13, Ptpn6, Ptprf, Ptprq, Pxdn, Rab18, Rab23, Rab28, Rab3gap2, Rab7, Rabgap1,
Rap1gds1, Rapsn, Rax, Rb1, Rbm20, Rbp1, Rbp3, Rbp4, Rcc2, Rd3, Rdh10, Rdh12, Rdh13, Rdx, Reep6, Reg2, Rela, Reln, Rer1, Rest, Ret, Retreg1, Rgn, Rho, Rhot1,
Ripor2, Rlbp1, Rnd3, Rnps1, Rom1, Ror1, Ror2, Rora, Rorb, Rp1, Rp1l1, Rp2, Rpe65, Rpgr, Rpgrip1, Rpgrip1l, Rph3a, Rpl24, Rrm2b, Rs1, Rtbdn, Rundc1, Runx3, Rxfp2, Rxra,
Rybp, S1pr2, Sag, Sall3, Samd7, Sbf1, Scarb2, Scn1b, Scn8a, Scrib, Scube1, Scyl1, Sdccag8, Sdhd, Sec14l4, Sec24b, Sema3a, Sema3f, Sema4a, Sema6a, Serpine2, Serpinf1, Sesn1, Setd5, Setx,
Sh2d3c, Sh3pxd2a, Sh3pxd2b, Sh3rf1, Shc1, Shc2, Shh, Sirt1, Six1, Six6, Skor2, Slc12a2, Slc12a6, Slc12a7, Slc16a3, Slc17a5, Slc17a8, Slc18a3, Slc19a2, Slc1a1, Slc1a3, Slc20a2, Slc24a1, Slc25a13, Slc25a46,
Slc26a4, Slc26a5, Slc29a4, Slc44a2, Slc45a4, Slc4a3, Slc4a7, Slc5a3, Slc5a7, Slc6a5, Slc6a6, Slc7a11, Slc7a14, Slc7a8, Slc9a1, Slitrk6, Slk, Slx4, Smad1, Smg9, Smn1, Smoc1, Smpx, Snta1, Sod1,
Sod2, Sort1, Sostdc1, Sox10, Sox2, Spata7, Spin1, Spry2, Sptbn4, Sptbn5, Sptlc3, Sptssb, Sra1, Srrm4, Ssr2, Sstr1, Sstr2, Stac3, Stk32a, Stk38, Stk38l, Stmn2, Stoml1, Stra6, Strc,
Stx5a, Sun1, Syne1, Syne2, Syne4, Synj2, Syt8, Taco1, Tardbp, Tasp1, Tbce, Tbcel, Tbr1, Tbx1, Tbx10, Tbx18, Tcof1, Tdrd7, Tecr, Tecta, Tenm2, Tenm3, Tfam, Tfap2a, Tfap2b,
Tfb1m, Tgfb2, Thra, Thrb, Timp4, Tkfc, Tlcd3b, Tlr4, Tmc1, Tmeff2, Tmem106b, Tmem107, Tmem135, Tmem138, Tmem184b, Tmem43, Tmem63b, Tmie, Tmprss3, Tmtc4, Tomt, Tprn, Traf4, Traf6, Trappc9,
Trim2, Triobp, Trp53, Trp53bp2, Trp73, Trpc2, Tshr, Ttc8, Ttll3, Ttll5, Tub, Tubb3, Tube1, Tubgcp4, Tulp1, Tulp3, Tulp4, Tyr, Ubb, Uchl1, Uchl3, Ucn, Ufsp1, Unc5c, Uncx,
Unk, Ush1c, Ush1g, Ush2a, Usp14, Usp45, Usp53, Utp14b, Utrn, Vac14, Vangl1, Vangl2, Vapb, Vax1, Vax2, Vcl, Vegfa, Vldlr, Vmn1r49, Vmn2r1, Vmn2r116, Vmn2r117, Vmn2r81, Vps54, Vsx1,
Vsx2, Wbp2, Wdpcp, Wdr81, Wfs1, Whrn, Xpnpep1, Yap1, Zbtb16, Zeb1, Zfp106, Zfp329, Zfp423, Zfp503, Zfp69, Zfp930, Zic2, Zic3, Zic5, Zmynd11
